Gene set: Vasopressin synthesis
Species: Homo sapiens
Database: Harmonizome dataset PANTHER Pathways
Link: http://www.pantherdb.org/pathway/pathDetail.do?clsAccession=P04395
Set type: pathway
Association: protein-pathway associations from curated pathways
Measurement: association by literature curation

Genes (10):
- SEC11C (SEC11 homolog C, signal peptidase complex subunit)
- SEC11A (SEC11 homolog A, signal peptidase complex subunit)
- PREP (prolyl endopeptidase)
- PAM (peptidylglycine alpha-amidating monooxygenase)
- SPCS3 (signal peptidase complex subunit 3)
- AVP (arginine vasopressin)
- PREPL (prolyl endopeptidase like)
- OXT (oxytocin/neurophysin I prepropeptide)
- SPCS2 (signal peptidase complex subunit 2)
- CPE (carboxypeptidase E)
